Compound: DORDAVIPRONE
Species: Homo sapiens
Database: Probes & Drugs

Targets (7):
- GPR132 (G protein-coupled receptor 132): cellular pActivity 4.41
- CYP3A4 (cytochrome P450 family 3 subfamily A member 4): biochemical pActivity 4.97
- KCNH2 (potassium voltage-gated channel subfamily H member 2): biochemical pActivity 5.43; cellular pActivity 5.43
- DRD3 (dopamine receptor D3): antagonist; biochemical pActivity 5.39
- CLPP (caseinolytic mitochondrial matrix peptidase proteolytic subunit): activator; biochemical pActivity 5.69
- DRD2 (dopamine receptor D2): antagonist; biochemical pActivity 4.83
- CYP2D6 (cytochrome P450 family 2 subfamily D member 6 (gene/pseudogene)): biochemical pActivity 5.11
